Organism: Mus musculus
Source: Enrichr library MGI Mammalian Phenotype 2017
Set type: genes associated with a phenotype

Genes (14):
- Hcn2 (hyperpolarization-activated, cyclic nucleotide-gated K+ 2)
- Kl (klotho)
- Camk2d (calcium/calmodulin-dependent protein kinase II, delta)
- Nkx2-5 (NK2 homeobox 5)
- Popdc2 (popeye domain containing 2)
- Gnb5 (guanine nucleotide binding protein (G protein), beta 5)
- Scn5a (sodium channel, voltage-gated, type V, alpha)
- Ank2 (ankyrin 2, brain)
- Akap10 (A kinase anchor protein 10)
- Hcn1 (hyperpolarization activated cyclic nucleotide gated potassium channel 1)
- Cacna1g (calcium channel, voltage-dependent, T type, alpha 1G subunit)
- Mmp7 (matrix metallopeptidase 7)
- Tbx5 (T-box 5)
- Popdc1 (popeye domain cAMP effector 1)

Set: MP:0006142 abnormal sinoatrial node conduction
